Organism: Candida parapsilosis CDC317
Source: Gene Ontology annotations
Aspect: biological process
Evidence codes: IEA electronic annotation

Genes annotated directly (1):
- ARO7: acts upstream of or within, IEA

GO term: chorismate metabolic process
The chemical reactions and pathways involving chorismate, the anion of (3R-trans)-3-((1-carboxyethenyl)oxy)-4-hydroxy-1,5-cyclohexadiene-1-carboxylic acid.
Identifier: GO:0046417
Synonyms: chorismate metabolism
Parent terms: is a dicarboxylic acid metabolic process
